Organism: Candida parapsilosis CDC317
Source: Gene Ontology annotations
Aspect: biological process
Evidence codes: IEA electronic annotation

Genes annotated directly (1):
- CPAR2_404160 (methylenetetrahydrofolate reductase (NAD(P)H)): acts upstream of or within, IEA

Further genes annotated to more specific terms (3):
- CPAR2_213400 (cystathionine beta-lyase)
- MET2 (homoserine O-acetyltransferase)
- MET6 (5-methyltetrahydropteroyltriglutamate-homocysteine S-methyltransferase)

GO term: L-methionine biosynthetic process
The chemical reactions and pathways resulting in the formation of L-methionine, the L-enantiomer of (2S)-2-amino-4-(methylsulfanyl)butanoic acid.
Identifier: GO:0071265
Synonyms: L-methionine anabolism; L-methionine biosynthesis; L-methionine formation; L-methionine synthesis
Parent terms: is a sulfur amino acid biosynthetic process; is a L-methionine metabolic process; is a aspartate family amino acid biosynthetic process
Child terms with annotated genes: 'de novo' L-methionine biosynthetic process (3)
